Set: Seronegative Rheumatoid Arthritis
Species: Homo sapiens
Database: Harmonizome dataset DisGeNET Gene-Disease Associations
Link: https://www.disgenet.org/browser/0/1/0/C0409652
Set type: disease
Association: gene-disease associations curated from genetic association studies
Measurement: genetic association by data aggregation from genome-wide association and other genetic association studies

Genes (12):
- ACR (acrosin)
- CCL2 (C-C motif chemokine ligand 2)
- CD19 (CD19 molecule)
- CD27 (CD27 molecule)
- CRYGD (crystallin gamma D)
- CXCL8 (C-X-C motif chemokine ligand 8)
- DPP4 (dipeptidyl peptidase 4)
- HLA-DRB3 (major histocompatibility complex, class II, DR beta 3)
- IRF5 (interferon regulatory factor 5)
- PRTN3 (proteinase 3)
- TNF (tumor necrosis factor)
- ZAP70 (zeta chain of T cell receptor associated protein kinase 70)
